GO term: glucose-6-phosphatase activity
Species: Xenopus tropicalis
Database: Gene Ontology annotations
Description: Catalysis of the reaction: D-glucopyranose 6-phosphate + H2O = D-glucose + phosphate. D-glucopyranose is also known as D-glucose 6-phosphate.
Identifier: GO:0004346
Parent terms: is a sugar-terminal-phosphatase activity
Aspect: molecular function
Evidence codes: IBA biological aspect of ancestor; IEA electronic annotation

Genes annotated directly: enables, IEA; IBA (4):
g6pc1.3 g6pc3 g6pc1.2 g6pc1
